Noc4p-Nop14p complex (GO:0030692)
Mus musculus, miEAA, GO Annotations indirect mature

microRNAs (2):
- mmu-miR-709
- mmu-miR-298-5p
